Compounds and their targets, Probes & Drugs
Organism: Homo sapiens
Each line gives the genes, then the name.

FAAH (inhibitor; covalent; biochemical pActivity 7.66) -> PD193148
FAAH (inhibitor; covalent; biochemical pActivity 7.7; cellular pActivity 7.58) -> PD194124
FAAH (inhibitor; covalent; biochemical pActivity 8.01; cellular pActivity 8.62) -> PD140052
FAAH (inhibitor; covalent; biochemical pActivity 8.12) -> PD195434
FAAH (inhibitor; covalent; biochemical pActivity 8.3) -> PD194149
FAAH (inhibitor; covalent; biochemical pActivity 8.36; cellular pActivity 8.36) -> PD195524
FAAH (inhibitor; covalent; biochemical pActivity 8.51); MGLL (biochemical pActivity 5.1); CES1D (biochemical pActivity 6.4) -> PD139276
FAAH (inhibitor; covalent; biochemical pActivity 8.85; cellular pActivity 8.85) -> JNJ-40355003
FAAH2 (inhibitor; biochemical pActivity 5.24); FAAH (inhibitor; covalent; biochemical pActivity 7.8; cellular pActivity 7.96) -> JNJ-1661010
FAAH2 (inhibitor; biochemical pActivity 8.52) -> LY2077855
FABA (cross-linking agent; covalent) -> PD193256
FABA (inhibitor; covalent) -> PD195381
FABB (cross-linking agent; covalent) -> PD194876
FABB (cross-linking agent; covalent); ACPP (cross-linking agent; covalent) -> PD194392
FABB (substrate; covalent) -> Dodecyl-Coa
FABB (substrate; covalent) -> Decanoyl Coenzyme A
FABF (biochemical pActivity 5.34) -> PLATENCIN
FABF (cross-linking agent; covalent); ACPP (cross-linking agent; covalent) -> PD193789
FABF (inhibitor; covalent) -> PD193255
FABH (biochemical pActivity 5.0) -> PD180242
FABH (biochemical pActivity 5.22) -> PD180453
FABH (biochemical pActivity 5.25) -> Bekanamycin
FABH (biochemical pActivity 5.42) -> PD179924
FABH (biochemical pActivity 5.57) -> PD096098
FABH (biochemical pActivity 5.8) -> PD005192
FABH (biochemical pActivity 5.85) -> PD180740
FABH (biochemical pActivity 5.96) -> PD179890
FABH (biochemical pActivity 6.39) -> PD180488
FABH (biochemical pActivity 6.47) -> PD180736
FABH (biochemical pActivity 6.55) -> PD180074
FABH (biochemical pActivity 6.86) -> PD180738
FABH (biochemical pActivity 6.89) -> PD179916
FABH (biochemical pActivity 6.95) -> PD180079
FABH (biochemical pActivity 7.14) -> PD179982
FABH (biochemical pActivity 7.46) -> PD180737
FABH (biochemical pActivity 7.56) -> PD180052
FABH (biochemical pActivity 8.83) -> PD180058
FABH (biochemical pActivity 9.21) -> PD180739
FABH (inhibitor; covalent) -> PD193107
FABH (inhibitor; covalent) -> PD194104
